# SLTM

Organism: Homo sapiens
Source: Enrichr library BioPlex 2017
Set type: proteins that physically interact with the named protein or belong to its complex
Resource: http://bioplex.hms.harvard.edu/

Genes (10):
APOBEC3D FGL1 GGPS1 GHITM ID2 IKZF5 LTBR SNRNP70 ZC3H18 ZNRD2
